# negative regulation of developmental process (GO:0051093)

Organism: Mus musculus
Source: miEAA, GO Annotations indirect mature

microRNAs (13):
- mmu-miR-181a-5p
- mmu-miR-467f
- mmu-miR-30e-5p
- mmu-miR-222-3p
- mmu-miR-466f-3p
- mmu-miR-9-5p
- mmu-miR-193b-3p
- mmu-miR-221-3p
- mmu-miR-669m-3p
- mmu-miR-302c-3p
- mmu-miR-664-3p
- mmu-miR-149-5p
- mmu-miR-15a-5p
